syndromic X-linked mental retardation 35
Saccharomyces cerevisiae S288C, Alliance of Genome Resources disease annotations

A syndromic X-linked intellectual disability that has material basis in mutation in the RPL10 gene on chromosome Xq28.

Identifier: DOID:0080241
Synonyms: INTELLECTUAL DEVELOPMENTAL DISORDER, X-LINKED, SYNDROMIC 35; INTELLECTUAL DISABILITY, X-LINKED, SYNDROMIC, 35; MRXS35; syndromic X-linked intellectual developmental disorder 35; syndromic X-linked intellectual disability 35
Parent terms: is a syndromic X-linked intellectual disability; is a X-linked recessive disease
Evidence codes: IEA electronic annotation

Associated genes (1):
- RPL10 (60S ribosomal protein uL16 RPL10): implicated via orthology, IEA based on RPL10 (Hsa)
